# hsa-miR-3124-3p

Organism: Homo sapiens
Source: Harmonizome dataset TargetScan Predicted Nonconserved microRNA Targets
Set type: microRNA
Association: target gene-microRNA associations predicted using nonconserved miRNA seed sequences
Measurement: association by computational motif search

Genes (690):
TUT4, ACSM2A, ACSM2B, LANCL2, ZFP30, POGLUT3, POLR1A, TPH2, FLT1, FRYL, SMCO3, CCNYL1, NMUR1, TMEM33, FRRS1, ELK4, CXCL5, CMBL, SLC19A3, PSMA8, PDZRN4, ATRX, NIF3L1, KCNS2, SLC31A2,
ERICH3, NMD3, NEK4, NIPSNAP2, ZNF674, PDHX, DMRTA1, RBM26, VWA8, DISC1, CSPP1, KIAA0825, C3orf62, AKR1C1, NPY5R, IFT88, PLCB1, SMC5, ACR, E2F5, SLC25A17, POGLUT1, NUBPL, SMARCA1, MRPL3,
EEF2K, NHLRC2, IARS2, SLBP, ALS2, ZNF334, CCDC141, KLHDC7A, CCSER1, TRIM24, TBC1D26, RUFY1, ANKRD13C, NFIB, KANSL1L, SPOP, CFAP97, ZMYM4, ARHGAP28, STX12, ECE1, ORC2, FRG2C, RANBP6, PREB,
PELI2, SSU72, CDH2, ZNF503, FNBP1L, RWDD4, ASGR2, AKAP17A, SIKE1, TRA2A, LILRB1, UNC45B, CYP11B1, RCOR3, ZBED1, FYB1, CCR6, CREB3, THEMIS, SPAG17, ODAPH, GRM7, FRG2, CCDC85A, ZNF510,
SRRM5, ZNF114, POU4F2, HOXA9, PIGA, AP3M2, PRPF18, ZFYVE28, PTX3, REEP3, ALDH18A1, NCR3LG1, NSG2, ICE2, IQGAP1, CDKL2, SSPN, THUMPD1, GSPT1, TPRG1, C6orf120, SYN3, GREB1, ID4, MATR3,
GTF2H1, SLC38A1, PEX11B, RPL27A, CDH19, CX3CR1, LINC02906, MACC1, ANXA13, ARRDC4, PANK1, RTRAF, KIF13A, BPNT2, RIDA, NLGN4X, C6orf62, PLEKHA8, RAD18, CEPT1, HOXC4, UCHL5, NFYB, SREK1, MBD2,
SRSF7, PAX6, FOXR2, HPRT1, AJAP1, PDZD11, ABLIM2, BMI1, COMMD3-BMI1, RAVER2, ACTN1, LDHAL6A, CLLU1, PKP2, TPST1, TMEM236, PMEPA1, PCYT1A, HOXC13, CLEC1A, AKAP8, SRA1, SMIM10, ELOVL4, MBNL3,
OPALIN, PRIM2, HIBADH, RAB23, MAPK9, HECA, SYNPO2, PKHD1, POU2F2, NARS1, NCBP3, SYNC, CLCC1, ZNF43, PRKCQ, TSPAN13, CYYR1, HLA-DPB1, PPEF2, NOTCH2, ATF6B, RFESD, PPP1R12B, THAP8, PTPRO,
TAAR5, PPP1R3F, BOD1L1, DEF6, CRIPTO, LINC02914, TRIM66, CDC14A, RNF14, ZNF780A, GCNA, MOCS2, MAP3K7, VTI1B, ATF6, DCAF4, SRD5A2, ASTN1, MIR646HG, MPPED2, TNN, TCEANC, CD99L2, ZNF235, NT5C2,
HPS5, TNFAIP1, KCNE4, PLP1, TMSB4X, PRLR, MRPS14, CRACR2A, GLO1, TUBB2B, ZNF142, MRRF, SKAP2, ZIC5, RAB39B, ABHD16A, PPHLN1, COG2, ARL14EP, MTMR6, RNASE7, ZFYVE19, C1orf21, CD160, TNFAIP3,
FKTN, EN2, PLIN4, SMO, PTCHD4, CCDC68, STEAP4, CALU, RNF215, RNF7, DDAH1, ZCCHC8, VXN, MAP3K4, CLEC12B, LATS1, BRIP1, KLHL4, SEL1L, MBD1, STXBP5, KBTBD4, ZKSCAN8, ZNF214, WDR37,
BMX, CHMP5, PRP4K, DDX31, KRT10, ZWINT, TMSB4XP8, ZMYM5, FZD10, EGF, PXT1, ANXA1, SPATS2, TGM5, CSNK1A1L, VWA3A, PRR23A, STPG4, PHAX, DYDC2, ZCCHC13, BLTP3A, SLC22A5, TLR6, GCSH,
TXNRD3, GRHPR, RNF138, TMCO5A, DENND5A, MTMR10, NAA15, RASSF2, VPS54, NT5E, FRMD6, HRNR, CLDN18, HAUS6, YPEL2, PCNP, BAAT, B3GALT6, KIF20B, CRAMP1, PARP11, PLEKHG7, OTUD4, MASP1, BORCS5,
SLC1A1, FBLN1, MAB21L3, IRGQ, MDM4, NUDT12, DNAJB9, ALDH1L2, PAK3, RUFY2, MAL, DNAJB7, ZBTB16, ADO, TBCEL, ANKS1B, MARS2, TGM2, ING3, CAB39, ARHGAP23, ATAT1, TMEM256, UACA, ZCCHC2,
MED24, CXCL2, SLX4, ZNF507, SRSF6, ACSL1, BTBD7, ZC3H11A, PLPP3, YTHDC1, TNFRSF13B, CXCL1, RNF170, PLEK, LENG9, ARHGEF18, SLC66A1LP, WDR33, SNTB1, ARHGAP11A, ZNF467, DMAC1, MORN2, PDLIM5, SYK,
MTARC1, SRRD, NHLRC3, PCDHB15, GDF11, ANKRD27, NRF1, ZC3H3, ZNF180, GLI2, PAK6, LINC02872, DNAJA2, TAFA3, ZNF324, PRPH2, ZNF263, SLC7A2, SPINT2, LEMD1, FAM91A1, KBTBD8, NEIL3, PAWR, NUP62CL,
ZWILCH, TMEM71, TTBK2, OR4C11, CASTOR3P, RUNX1T1, ZNF425, CEP41, POLR2C, FAR2, LYST, ZNF124, HSD3B1, ASF1B, ACP3, RNF180, UBQLN2, SV2B, CALCA, HSF2, ALG9, NLRC5, SLC26A9, TPD52, TRAPPC8,
CORO2A, CERKL, LEPR, MYOCD, KDM4C, CAPN14, DIAPH3, CISD1, GPR63, PRKAG1, ATL2, MMUT, ETAA1, DPH3, PKIA, AVPR1A, FGF12, RBAK, GBP4, TAF9B, MTNAP1, COX18, CXorf38, BATF2, SLC25A2,
SLC44A2, SNAP23, PCP4L1, ZNF555, FOXG1, CLDN8, RUMY1, FDFT1, ITGAV, DCAF17, SNHG28, CYP2J2, LPXN, POU3F2, CCNJ, ERI2, HERC5, ERMN, C1orf162, GNG12, GSTM3, KBTBD6, SPR, CYP27B1, SAMD11,
CACNA1D, BCL11A, OTUD7B, WNT16, ZNF785, FAM161A, FN1, PSG4, DNAJC13, NPC1, RNF122, RHPN2, MFSD1, CPAP, EFHC1, PSG7, GNA13, LSP1, SYAP1, CNOT1, KMT5B, NOC3L, C5orf22, ZNF140, ADGRF5,
TCP11L1, GOT2, CES2, TMLHE, ERCC4, MMP8, HPSE, CIMIP4, CCNQ, PALMD, SPRED1, ISX, RNF24, CASS4, LDHAL6B, ZNF470, CNPY3, ZNF831, CREM, ZSWIM4, QSOX2, AKIRIN1, ZNF322P1, HAPLN1, HYDIN,
SOX2, BACH2, TNFAIP2, RUMY2, PBX3, DCAF4L1, USH2A, PRICKLE1, VWC2L, RUMY4, NECAP1, ACTN2, NUDCD1, PLD6, DNAJB4, ADCYAP1, ABCD2, ARL6IP6, CCPG1, CASTOR1, PCLO, SPATA31D3, AMIGO2, VEPH1, PPP2R2C,
ACOXL, HOXB7, PELI1, CCDC77, TMEM245, DCDC2, MMAB, PIWIL3, MARCKS, EVI2A, GALK2, NDUFC2, PHTF1, CRABP2, SMCO1, MCM3, KSR2, CXCL17, NAGS, CSNK1G1, NEDD1, ANKRD34B, AMN1, PERP, CA2,
CDH22, SENP6, TM6SF1, PLAG1, ZSCAN23, KLF17, ECSCR, NTNG1, CDH11, CD44, CD55, SFTA3, PTCH1, MCOLN3, MTARC2, TCEAL7, JPT1, NR2C2, PLAT, ALKBH8, EPHB1, C20orf173, ZFP3, KANSL2, ZNF451,
PRAMEF6, TNFSF8, MIA2, DPY19L4, PSG8, SIGLEC5, CEMIP, SLC39A10, TMBIM6, TTC17, ZSCAN9, FAT4, SPATA18, SDHAF4, SASS6, PREPL, CELF4, HOXA3, EPHA4, CLEC7A, BBS9, GNS, PTP4A1, IKBKE, COBL,
SYNJ2, DNAJC6, KCNB1, PIGK, STOX2, FZD7, PPIC, TSN, STRIP2, SPATA31D4, SRRM3, SRR, SACK1A, RFX7, FKBP1A, PI16, FAM185A, PRR14L, SGTB, TIFAB, NFKBIZ, BCOR, LARP1B, RAG1, GBP1,
RDX, PCNX1, CDKN2AIP, MYLIP, ESM1, PKN2, AFAP1L1, DDIT3, RREB1, ENDOV, SLC17A4, CDRT15L2, RSBN1, ZNF23, TSPAN12, DAPK2, CSNK2A1, RANBP2, HDAC9, B3GNT8, MOB3B, SLC25A40, DNASE1L1, C5orf63, SLC16A12,
RAPGEFL1, KRIT1, ATP10A, GABRA5, TLX2, HOXC8, NAA25, MANEA, SLC37A2, CLUL1, ADH4, MAGI1, SLC7A7, C15orf62, SEMA3E

Link: http://www.targetscan.org/cgi-bin/targetscan/vert_70/targetscan.cgi?mirg=hsa-miR-3124-3p
